Organism: Gallus gallus
Source: Gene Ontology annotations
Aspect: biological process
Evidence codes: IBA biological aspect of ancestor; IEA electronic annotation; TAS traceable author statement

Genes annotated directly (5):
- BANK1 (B-cell scaffold protein with ankyrin repeats 1): involved in, IBA; IEA
- HDAC4 (histone deacetylase 4): involved in, TAS PMID:12711221
- LAT2: involved in, IEA; IBA
- PCASP1 (paracaspase 1): involved in, IBA
- RASGRP1 (RAS guanyl releasing protein 1): involved in, IBA; IEA

Genes annotated directly: involved in, IEA (8):
- A0A8V0X8L8
- CD40 (CD40 molecule)
- CXCR5 (C-X-C motif chemokine receptor 5)
- EPHB2 (EPH receptor B2)
- HSPD1 (heat shock protein family D (Hsp60) member 1)
- PHB2 (prohibitin 2)
- PIK3CD (phosphatidylinositol-4,5-bisphosphate 3-kinase catalytic subunit delta)
- PRKCB (protein kinase C beta)

Further genes annotated to more specific terms (37):
A0A8V0XN35 A0A8V0Y5K4 A0A8V0Y5L9 A0A8V0YIF6 A0A8V0YIQ0 ADAM17 ADGRG3 BCL6 CD40LG CD79B CDH17 CTPS1 FLT3 IFNA3 IFNKL1 IFNW1 IKZF3 KIAA1841 KIT LOC100858177 LOC121106526 LOC768614 LOC776018 NBN NFKBIZ
NHEJ1 PTPRC RABL3 RAG1 RAG2 RNF8 SH2D6 SMC4 TOP2B TPD52 YY2 ZNF131

GO term: B cell activation
The change in morphology and behavior of a mature or immature B cell resulting from exposure to a mitogen, cytokine, chemokine, cellular ligand, or an antigen for which it is specific.
Identifier: GO:0042113
Synonyms: B lymphocyte activation; B-cell activation; B-lymphocyte activation
Parent terms: is a lymphocyte activation
Child terms with annotated genes: B cell activation involved in immune response (17); B cell differentiation (19); B cell proliferation (6)
